Methanohalobium evestigatum Z-7303: curated Gene Ontology annotations
Source: UniProt-GOA
Evidence codes: EXP inferred from experiment

homoserine O-acetyltransferase activity (molecular function, GO:0004414)
- metXA (Homoserine O-acetyltransferase): enables, EXP PMID:28581482
